Organism: Sus scrofa
Source: miEAA, miRBase Seed family mature

microRNAs (1):
- ssc-miR-7138-3p

microRNA set: AGGACUG
